Cyphellophora europaea CBS 101466: curated Gene Ontology annotations
Source: UniProt-GOA
Evidence codes: IDA direct assay; IPI physical interaction

mitochondrial inner membrane (cellular component, GO:0005743)
- MCU (Calcium uniporter protein, mitochondrial): is active in, IDA PMID:29995857

calcium channel activity (molecular function, GO:0005262)
- MCU: enables, IDA PMID:29995857

identical protein binding (molecular function, GO:0042802)
- MCU: enables, IPI with UniProtKB:W2SDE2 PMID:29995857

calcium import into the mitochondrion (biological process, GO:0036444)
- MCU: involved in, IDA PMID:29995857

protein homotetramerization (biological process, GO:0051289)
- MCU: involved in, IDA PMID:29995857
